# Hartnup disease

Organism: Homo sapiens
Source: Rat Genome Database disease ontology annotations
Evidence codes: EXP inferred from experiment; IAGP association of genotype and phenotype; ISS sequence or structural similarity

An amino acid metabolic disorder that is caused by abnormalities of the renal tubules and is characterized especially by aminoaciduria involving only monocarboxylic monoamines, a dry red scaly rash, and episodic muscular incoordination due to the effects of the disease on the cerebellum.

Genes annotated directly (1):
- SLC6A19 (solute carrier family 6 member 19): EXP from CTD; IAGP from ClinVar; IAGP from OMIM; 7 more

Identifier: DOID:1060
Synonyms: aminoaciduria, Hartnup type; deficiency of tryptophan oxygenase; Hartnup disorder; HND; neutral 1 amino acid transport defect; neutral amino acids transport disorder
Parent terms: is a Renal Aminoacidurias; is a Metabolic Brain Diseases, Inborn; is a Amino Acid Transport Disorders, Inborn; is a amino acid metabolic disorder
